Organism: Sus scrofa
Source: Gene Ontology annotations
Aspect: biological process
Evidence codes: IEA electronic annotation

Genes annotated directly: involved in, IEA (6):
APC BICD1 CEP250 MARK4 NUP62 PARD6A

GO term: positive regulation of protein localization to centrosome
Any process that activates or increases the frequency, rate or extent of protein localization to centrosome.
Identifier: GO:1904781
Synonyms: positive regulation of protein localisation to centrosome; up regulation of protein localisation to centrosome; up regulation of protein localization to centrosome; up-regulation of protein localisation to centrosome; up-regulation of protein localization to centrosome; upregulation of protein localisation to centrosome
Parent terms: is a positive regulation of protein localization; is a regulation of protein localization to centrosome
Regulates: positively regulates protein localization to centrosome
